# purine nucleotide salvage (GO:0032261)

Organism: Homo sapiens
Source: miEAA, GO Annotations indirect mature

microRNAs (3):
hsa-miR-484, hsa-miR-140-5p, hsa-miR-98-5p
